Organism: Arabidopsis thaliana
Source: Plant Cistrome DAP-seq (O'Malley et al. 2016) (part 2 of 2)
Assay: DAP-seq on native, methylated leaf genomic DNA
Peaks: 10616
Target rule: peak summit from 1,000 bp upstream to 200 bp downstream of the gene start

Genes with a peak near their start, continued:
AT4G17975, AT4G18060, AT4G18070, AT4G18110, AT4G18180, AT4G18260, AT4G18340, AT4G18372, AT4G18375, AT4G18395, AT4G18530, AT4G18670, AT4G18823, AT4G18840, AT4G18850, AT4G18975, AT4G19220, AT4G19670, AT4G19860, AT4G19890, AT4G20000, AT4G20330, AT4G20390, AT4G20460, AT4G20470,
AT4G21140, AT4G21170, AT4G21630, AT4G21640, AT4G21930, AT4G22000, AT4G22214, AT4G22290, AT4G22470, AT4G22760, AT4G22785, AT4G22800, AT4G22810, AT4G22870, AT4G22980, AT4G23040, AT4G23050, AT4G23090, AT4G23205, AT4G23432, AT4G23515, AT4G23530, AT4G23610, AT4G23760, AT4G23820,
AT4G23895, AT4G24015, AT4G24050, AT4G24290, AT4G24320, AT4G24410, AT4G24790, AT4G24970, AT4G24973, AT4G24974, AT4G25070, AT4G25260, AT4G25610, AT4G25660, AT4G25710, AT4G25719, AT4G25845, AT4G25890, AT4G25900, AT4G25930, AT4G26120, AT4G26255, AT4G26290, AT4G26380, AT4G26630,
AT4G26650, AT4G26810, AT4G26980, AT4G27100, AT4G27190, AT4G27270, AT4G27290, AT4G27380, AT4G27450, AT4G27595, AT4G27654, AT4G27740, AT4G28030, AT4G28085, AT4G28300, AT4G28340, AT4G28350, AT4G28440, AT4G28650, AT4G29200, AT4G29270, AT4G29440, AT4G29620, AT4G29680, AT4G29700,
AT4G29930, AT4G29960, AT4G30020, AT4G30097, AT4G30100, AT4G30260, AT4G30320, AT4G30410, AT4G30662, AT4G30750, AT4G30760, AT4G30770, AT4G30830, AT4G30990, AT4G30993, AT4G31140, AT4G31340, AT4G31450, AT4G31470, AT4G31480, AT4G31510, AT4G31615, AT4G31680, AT4G31810, AT4G31860,
AT4G31875, AT4G31930, AT4G32295, AT4G32342, AT4G32350, AT4G32360, AT4G32370, AT4G32375, AT4G32378, AT4G32380, AT4G32460, AT4G32480, AT4G32560, AT4G32924, AT4G32930, AT4G32970, AT4G33150, AT4G33310, AT4G33540, AT4G33670, AT4G33730, AT4G33740, AT4G33890, AT4G33985, AT4G34380,
AT4G34690, AT4G34695, AT4G34800, AT4G34810, AT4G34910, AT4G35025, AT4G35030, AT4G35130, AT4G35380, AT4G35519, AT4G35690, AT4G35710, AT4G35785, AT4G35837, AT4G35840, AT4G35985, AT4G35987, AT4G36000, AT4G36170, AT4G36500, AT4G36700, AT4G36770, AT4G36850, AT4G37022, AT4G37080,
AT4G37180, AT4G37225, AT4G37235, AT4G37510, AT4G37690, AT4G37895, AT4G38030, AT4G38040, AT4G38060, AT4G38215, AT4G38225, AT4G38401, AT4G38410, AT4G38500, AT4G38690, AT4G39110, AT4G39130, AT4G39140, AT4G39170, AT4G39270, AT4G39360, AT4G39404, AT4G39420, AT4G39560, AT4G39700,
AT4G39720, AT4G39795, AT4G40011, AT4G40030, AT59, AT5G01010, AT5G01015, AT5G01090, AT5G01120, AT5G01170, AT5G01210, AT5G01215, AT5G01230, AT5G01250, AT5G01320, AT5G01710, AT5G01712, AT5G01750, AT5G01760, AT5G02080, AT5G02140, AT5G02180, AT5G02230, AT5G02330, AT5G02350,
AT5G02430, AT5G02480, AT5G02615, AT5G02811, AT5G02860, AT5G02890, AT5G03010, AT5G03060, AT5G03130, AT5G03310, AT5G03500, AT5G03510, AT5G03545, AT5G03610, AT5G03820, AT5G03830, AT5G04120, AT5G04310, AT5G04386, AT5G04480, AT5G04550, AT5G04760, AT5G04970, AT5G05110, AT5G05230,
AT5G05280, AT5G05282, AT5G05400, AT5G05598, AT5G05600, AT5G05650, AT5G05945, AT5G05960, AT5G06050, AT5G06280, AT5G06350, AT5G06370, AT5G06380, AT5G06400, AT5G06470, AT5G06520, AT5G06730, AT5G06770, AT5G06800, AT5G06830, AT5G06890, AT5G07170, AT5G07360, AT5G07420, AT5G07571,
AT5G07620, AT5G07630, AT5G07870, AT5G07910, AT5G08390, AT5G08505, AT5G08510, AT5G08520, AT5G08580, AT5G08650, AT5G08660, AT5G09580, AT5G09620, AT5G09850, AT5G09975, AT5G09976, AT5G10160, AT5G10190, AT5G10420, AT5G10770, AT5G11080, AT5G11475, AT5G11560, AT5G11650, AT5G11910,
AT5G12043, AT5G12050, AT5G12060, AT5G12220, AT5G12323, AT5G13200, AT5G13230, AT5G13890, AT5G14090, AT5G14105, AT5G14110, AT5G14120, AT5G14290, AT5G14480, AT5G14510, AT5G14560, AT5G14680, AT5G14710, AT5G15008, AT5G15010, AT5G15200, AT5G15260, AT5G15265, AT5G15320, AT5G15570,
AT5G15780, AT5G15802, AT5G15815, AT5G15820, AT5G15910, AT5G16040, AT5G16220, AT5G16430, AT5G16520, AT5G16730, AT5G16900, AT5G17070, AT5G17073, AT5G17180, AT5G17460, AT5G17570, AT5G17740, AT5G17820, AT5G18085, AT5G18130, AT5G18260, AT5G18310, AT5G18420, AT5G18540, AT5G18550,
AT5G18600, AT5G18740, AT5G18770, AT5G18850, AT5G19440, AT5G19480, AT5G19590, AT5G19740, AT5G20030, AT5G20110, AT5G20130, AT5G20580, AT5G20660, AT5G20860, AT5G21070, AT5G21100, AT5G22310, AT5G22315, AT5G22390, AT5G22480, AT5G22608, AT5G22850, AT5G23155, AT5G23212, AT5G23510,
AT5G23550, AT5G23700, AT5G23840, AT5G24000, AT5G24010, AT5G24155, AT5G24206, AT5G24313, AT5G24316, AT5G24570, AT5G24580, AT5G24620, AT5G24880, AT5G25310, AT5G25360, AT5G25757, AT5G26100, AT5G26300, AT5G26673, AT5G26730, AT5G26890, AT5G27300, AT5G27330, AT5G27340, AT5G27430,
AT5G27850, AT5G27930, AT5G27980, AT5G28090, AT5G28500, AT5G28720, AT5G33280, AT5G33300, AT5G35180, AT5G35450, AT5G35460, AT5G35560, AT5G35570, AT5G35610, AT5G35730, AT5G35732, AT5G35995, AT5G36240, AT5G36925, AT5G37380, AT5G37430, AT5G37474, AT5G37540, AT5G37610, AT5G37790,
AT5G37900, AT5G37980, AT5G37990, AT5G38080, AT5G38240, AT5G38760, AT5G39090, AT5G39220, AT5G39230, AT5G39480, AT5G39530, AT5G39560, AT5G39570, AT5G39630, AT5G39730, AT5G39970, AT5G40020, AT5G40250, AT5G40270, AT5G40500, AT5G40590, AT5G40595, AT5G40680, AT5G40690, AT5G40900,
AT5G40981, AT5G41310, AT5G41350, AT5G41380, AT5G41390, AT5G41761, AT5G42210, AT5G42360, AT5G42370, AT5G42405, AT5G42410, AT5G42430, AT5G42530, AT5G42660, AT5G42840, AT5G43100, AT5G43420, AT5G43535, AT5G43680, AT5G43740, AT5G43870, AT5G43920, AT5G43930, AT5G43960, AT5G44000,
AT5G44360, AT5G44375, AT5G44574, AT5G44660, AT5G44820, AT5G44900, AT5G44910, AT5G45020, AT5G45275, AT5G45280, AT5G45580, AT5G45630, AT5G45690, AT5G45700, AT5G46070, AT5G46100, AT5G46320, AT5G46325, AT5G46710, AT5G46780, AT5G46810, AT5G46900, AT5G46960, AT5G46980, AT5G47000,
AT5G47030, AT5G47060, AT5G47180, AT5G47330, AT5G47540, AT5G47928, AT5G47940, AT5G48310, AT5G48320, AT5G48385, AT5G48412, AT5G48420, AT5G48630, AT5G48657, AT5G48660, AT5G48730, AT5G48800, AT5G49138, AT5G49140, AT5G49152, AT5G49710, AT5G49760, AT5G49870, AT5G49900, AT5G50020,
AT5G50090, AT5G50100, AT5G50110, AT5G50130, AT5G50330, AT5G50335, AT5G50760, AT5G51410, AT5G51630, AT5G51910, AT5G51950, AT5G52030, AT5G52070, AT5G52130, AT5G52150, AT5G52710, AT5G52730, AT5G52810, AT5G52940, AT5G52980, AT5G53020, AT5G53140, AT5G53150, AT5G53320, AT5G53330,
AT5G53380, AT5G53440, AT5G53500, AT5G53830, AT5G53920, AT5G53940, AT5G54145, AT5G54215, AT5G54340, AT5G54360, AT5G54760, AT5G55180, AT5G55350, AT5G55650, AT5G56040, AT5G56075, AT5G56368, AT5G56700, AT5G56710, AT5G57035, AT5G57070, AT5G57123, AT5G57250, AT5G57610, AT5G57650,
AT5G57670, AT5G57760, AT5G57860, AT5G57960, AT5G57970, AT5G58090, AT5G58100, AT5G58280, AT5G58340, AT5G58375, AT5G58390, AT5G58412, AT5G58420, AT5G58820, AT5G59020, AT5G59080, AT5G59100, AT5G59460, AT5G59470, AT5G59660, AT5G59732, AT5G59850, AT5G59860, AT5G59960, AT5G60170,
AT5G60310, AT5G60335, AT5G60370, AT5G60400, AT5G60553, AT5G60650, AT5G60710, AT5G61170, AT5G61240, AT5G61290, AT5G61370, AT5G61412, AT5G61570, AT5G61680, AT5G61710, AT5G61940, AT5G61970, AT5G62110, AT5G62130, AT5G62350, AT5G62800, AT5G62820, AT5G63120, AT5G63130, AT5G63190,
AT5G63220, AT5G63270, AT5G63280, AT5G64030, AT5G64190, AT5G64270, AT5G64320, AT5G64380, AT5G64430, AT5G64550, AT5G64552, AT5G64670, AT5G64816, AT5G64820, AT5G64980, AT5G65040, AT5G65166, AT5G65274, AT5G65320, AT5G65340, AT5G65360, AT5G65370, AT5G65400, AT5G65650, AT5G65687,
AT5G65880, AT5G66540, AT5G66590, AT5G66650, AT5G66720, AT5G66790, AT5G66817, AT5G66840, AT5G66930, AT5G66960, AT5G67130, AT5G67170, AT5G67220, AT5G67385, AT5G67390, AT5G67540, AT5G67550, AT5G67610, ATCHX1, ATCSA-1, ATCSLA09, ATCSLB05, ATDUF1, ATG12A, ATG8E,
ATGRIP, ATK2, ATL15, ATL9, AtLEA4-1, ATMDAR2, AtMYB103, ATNTT2, ATOEP16-2, AtPOT1b, ATRX, AtS40-3, ATSK12, AtSPO22, ATSYTF, ATX1, AUD1, AUF2, AVA-P4, AXR3, BAC2, BAG1, BAG2, BAG4, BAM1,
BAP1, BAS1, BAT1, BBX12, BBX15, BBX27, BBX30, BCA5, BCA6, BCAT7, BEE2, BEL1, BEN1, BFT, BG3, BGAL1, BGAL12, BGAL8, BGLU18, BGLU22, BGLU32, BGLU45, BGLU9, bHLH071, bHLH093,
bHLH115, BI1, BIN2, BIO2, BIR1, BLH11, BLH5, BLH8, BMY3, BNQ3, BRCA2(IV), BS14A, BSK2, BST1, BTS, BUB3.2, BZIP27, bZIP58, BZIP60, bZIP75, c-NAD-MDH3, C/VIF2, CAF1a, CAL, CAM2,
CAM3, Cand2, Cand3, CAT2, CAT6, CBL9, CCD7, CcdA, CCL, CCR1, CCR2, CDC20.2, CDC48B, CDC6, CDKD1;1, CDL1, CDPK9, CDT1B, CEF, CEL2, CEL3, CEP1, CEP2, CER4, CESA1,
CESA2, CESA9, CHI, CHIA, CHUP1, CHX16, CHX17, CHX25, CIB22, CINV2, CIP111, CIPK12, CIPK5, CIPK9, CKA1, CKX3, CKX7, CLC-A, CLC-C, CLC2, CLE12, CLE13, CLE18, CLE2, CLE21,
CLE45, CLE8, CLL1, CLPP4, CLPR4, CM3, CNBT1, CNGC1, CNGC17, CNGC18, CNGC3, CNX2, COPT3, COR413-PM2, CORI3, CP12-2, cpHsc70-2, CPK1, CPK20, CPK26, CPL3, cPT6, CRF5, CRK, CRK25,
CRR2, CRSH, CRU2, CSK, CSLA14, CSLB04, CSLC12, CSLC6, CSLD2, CSY1, CTF2B, CUL3B, CVL1, CVP2, CWINV2, cwINV6, CXE16, CXE17, CXIP2, CYCA3;4, CYCP3;2, CYCT1;2, CYN, CYP705A1, CYP705A19,
CYP705A33, CYP705A5, CYP705A8, CYP706A1, CYP710A1, CYP710A3, CYP711A1, CYP71A19, CYP71B10, CYP71B11, CYP71B16, CYP71B2, CYP71B20, CYP71B22, CYP71B25, CYP71B30P, CYP71B4, CYP71B7, CYP72C1, CYP76G1, CYP78A6, CYP79C1, CYP79C2, CYP82C4, CYP84A4,
CYP86A7, CYP94B2, CYP94D2, CYP96A1, CYP96A13, CYP96A3, CYP96A4, CYSC1, CYT1, D-CDES, DAU1, DBE1, DCL4, DCP5, DEG5, DES1, DEX1, DFD, DGD2, DGK3, DHAR1, DHDPS2, DIN2, DIR6, DL1C,
DL1D, DL1E, DML1, DND1, DOF4.3, DOT1, DPA4, DPE1, DPMS3, DRIP1, DRIP2, DRP3A, DRT100, DUF2, DUR3, DXPS1, DXR, E1 ALPHA, EBS, EBS5, EC1.3, EC1.4, ECB2, ECT7, EDA32,
EDA36, EICBP.B, EIF3C, eIF6A, EIL3, EIP9, ELF4, ELI3-1, ELO1, ELP, emb1138, EMB1144, emb1211, emb1273, emb1441, EMB1895, emb1967, emb1974, emb2076, emb2184, emb2204, EMB2247, emb2410, emb2458, emb2739,
EMB2745, EMB2758, EMB2777, EMB3108, EMB3114, EMB3141, EML1, EMP1, ENODL19, ENODL21, ENODL8, ENT6, ENT7, EOL1, EP1, EPS1, ERD5, ERMO2, ESE2, ESE3, ESP, ESR1, EXL4, EXL7, EXLA2,
EXO70C1, EXO70F1, EXO70H5, EXP3, EXPA17, EXPA20, EXPA23, EXPA7, EXPB3, FAAH, FAB1A, FAO3, FAR7, FBA8, FD3, FdC1, FdC2, FEY, FH, Fh5, FHA2, FHY1, FIP1, FKBP13, FLA12,
FLA15, FLA16, FLA7, FLD, FLS4, FLS5, FMA, FOLK, FRA1, FRB1, FRD3, FRI, FRO5, FRS9, FRUCT5, FTSZ2-1, FUS12, FUS3, FUT4, FXG1, FYPP3, G18E, G18F, G6PD3, G6PD6,
GA2OX6, GA2OX8, GA3OX1, GA3OX3, GAE5, GALS3, GAMMA CA1, GAPA-2, GATA3, GAUT1, GAUT11, GAUT14, GAUT9, GB1, GDI2, GDU2, GDU4, GEA6, GEX2, GGH2, GGPS3, GGT4, GH9B12, GID1B, GILP,
GL2, GL22, GL3, GlcNAc1pUT1, GLIP2, GLL22, GLP4, GLR2.1, GLR2.3, GLR2.6, GLR2.8, GLTP1, GLTP2, GLX2-4, GLYI4, GMD1, GolS10, GONST4, GOX3, GPAT1, GPT2, GPX7, GRF1, GRF6, GRH1,
GRL, GSL03, GSL1, GSL8, GSTF10, GSTF12, GSTF4, GSTF5, GSTU19, GSTU23, GSTU26, GSTU3, GSTZ2, GT2, GT72B1, GTG1, GTR1, GulLO5, GUN1, GXM2, GXMT1, HAB2, HAC5, HAI1, HAM1,
HAP13, HAP6, HAT1, HAT2, HAT3, HB-2, HB-3, HB2, HB28, HB32, HB33, HB4, HCF107, HCF153, HD1, HDK, HDT4, HEMD, HGL1, HIPP20, HK5, HKT1, HMGB1, HMGB2, HO2,
HOL1, HOS3-1, HOT5, HR1, HR3, HSBP, HSP17.4, HSP70T-2, HSP93-III, HSPRO2, HST, HTB9, HUA2, HVA22D, HVA22G, HWI1, IAA14, IAA15, IAA33, IBR5, ICDH, ICK5, ICME-LIKE2, IDA, IDD11,
IDD7, IDH-VI, IDH1, IGMT1, IGMT2, ILP1, IM, IMPA-5, IPK2a, IPMI2, IPT8, IPT9, IQD1, IQD12, iqd2, IQD28, IQD29, IQD5, IRT2, IRX14-L, IRX15-L, IRX9-L, JAL22, JAL23, JAL31,
JAL33, JAL34, JAZ4, JP630, KAS III, KCO2, KCS19, KCS2, KCS21, KEA2, KICP-02, Kin3, KINESIN-13A, KLCR2, KMS1, KRP2, KT1, KU80, KUP5, La1, LAC12, LAC5, LAC8, LACS8, LACS9,
LAF1, LAG13, LAS, LAS1, LAX3, LBD14, LBD16, LBD37, LCR, LCR1, LCR21, LCR24, LCR28, LCR32, LCR45, LCR61, LCR68, LCR69, LCR75, LDL2, LECRKA4.2, LEP, LGT9, LHCA2, LHT2,
LIL3:2, LINC2, LINC3, LON4, LOS4, LOX4, LOX5, LpxD1, LQY1, LSF2, LSH10, LSH2, LSH5, LSH6, LSH8, LSU1, LTP, LTP2, LTP4, LUL4, LUP1, LZF1, MAC5A, MAN1, MAP2B,
MAP70-5, MAPKKK14, MBAC1, MBR1, MDAR4, MDO1, MDP40, MEE12, MEE13, MEE15, MEE26, MEE59, MEE60, MEE62, MEE65, MEE66, MEF3, MES14, MES9, MGT1, MGT2, MHX, MIF1, MIF3, MIOX4,
MIR157c, MIR158b, MIR162b, MIR163, MIR166e, MIR167a, MIR168a, MIR169h, MIR169i, MIR169j, MIR172c, MIR172e, MIR2111a, MIR2111b, MIR391, MIR393a, MIR399a, MIR400, MIR416, MIR426, MIR776, MIR822, MIR826a, MIR843, MIR869,
MIRO2, MIS12, MKK7, MKP1, MKS1, MLP423, MO1, MOD1, MORF1, MPK20, MPK4, MRB1, MS1, MSL10, MSR1, MSRB3, MSS1, MT2A, MT3, MTO2, MUB1, MUM4, MUR1, MVD1, MYB100,
MYB14, MYB21, MYB28, MYB29, MYB34, MYB37, MYB40, MYB42, MYB57, MYB81, MYB83, MYB89, MYBC1, MYC2, NAC003, NAC010, NAC019, NAC036, NAC052, NAC089, NAC090, NAC1, NAC6, NADK1, NADP-ME2,
NAGS1, NAM, NAP, NAP12, NAP5, NAPRT2, NAS2, NAT12, NCRK, NDA1, NDC1, NdhM, NdhO, NdhS, NDP1, NET1B, NET4B, NF-YA1, NF-YA9, NFU1, NFU3, NGA2, NGA3, NHX3, NHX5,
NiaP, NIC1, NIP5;1, NIP6;1, NIT4, NLP1, NLP7, NOGC1, NOI, NOP56, NPR1, NQR, NRP2, NRPB2, NRPB9B, NRPE5, NSI, NSN1, NSP4, NST1, NTL, NTM1, NTMC2T5.1, NUDT11, NUDT12,
NUDT21, NUDX25, OBP4, OCT2, OCT6, OFP15, OFP5, OFP8, OLI2, OMTF3, OPS, OPT3, OPT6, OPT9, ORA47, ORA59, ORP1C, ORP4B, ORS1, OTP81, P1R1, p24delta5, P5CS1, P5CS2, PAA1,
PAB1, PAD4, PAE2, PAF1, PAL1, PAP19, PAP2, PAP3, PARP1, PARVUS, PBP1, PBS1, PCME, PCN, PCNA2, PCR1, PDC3, PDE135, PDE312, PDE327, PDE334, PDE337, PDF1, PDF2.5, PDIL1-4,
PDIL1-6, PDIL5-3, PDLP1, PDLP6, PDLP8, PDX1.2, PEL1, PEN2, PEP, PEP7, PEPR2, PERK8, PEX19-2, PEX6, PFD5, PFK1, PFK2, PFK5, PFK7, PGL2, PGPS2, PGR7, PGSIP5, PHOT2, PHT4;1,
PHT4;3, PI4K GAMMA 4, PIF3, PIF7, PIMT1, PIN8, PIP1A, PIP1B, PIP1C, PIP2A, PIP2B, PIP5K1, PIP5K9, PIRL5, PIRL6, PIS1, PKL, PKS4, PKT4, PLA2-ALPHA, PLC1, PLC9, PLDDELTA, PLDGAMMA3, PLIM2a,
PLP1, PLS, PME44, PMEI1, PMSR2, PMT1, PnsL4, PNT1, POL, POLA3, POLGAMMA2, POR, PP2-A12, PP2-A8, PP2-B11, PPa4, PPR40, PRA1.B2, PRA1.E, PRE1, PRF1, PRF4, PRN, PROPEP1, PROPEP3,
PRORP1, PRR2, PRXR1, PSAT, PSAT1, PSBR, PSF1, PSK1, PSK3, PSK4, PTAC12, PTAC4, PTAC7, PTI1-4, PUB14, PUB19, PUB25, PUB29, PUB9, PUM10, PUM14, PUM15, PUM4, PUP1, PUP10,
PUP5, PUX2, PVA12, PXMT1, PXN, PYD4, PYK10, PYL5, QRT1, QS, QWRF2, QWRF4, RAB11c, RAB7A, RAB8C, RABA1d, RABA1e, RABA2c, RABA6b, RABB1a, RABC2b, RAD4, RAD51C, RALFL10, RANGAP1,
RAP, RAP2.1, RAP2.10, RAP2.2, RBE, RBK2, RBL1, RBL7, RCA, RCAR3, RCY1, RD19, RD20, RD21A, RD28, RDM4, RECA2, REM1, RER1B, REV, RFI2, RFO1, RGF9, RGTA2, RH39,
RHA1, RHA2B, RHD1, RHM1, RIC1, RIC10, RIC3, RIN4, RK1, RKD1, RKD2, RKD3, RKF3, RL4, RLP20, RLP21, RLP30, RLP35, RLP6, ROC5, ROP1, ROPGEF12, ROPGEF3, ROS3, ROT3,
RPB5E, RPF2, RPH1, RPK2, RPL18, RPL9, RPS11-BETA, RPS14, rps15ae, RPT6A, RRA3, RRTF1, RSH3, RTFL14, RTFL18, RTFL19, RTFL5, RTFL6, RTFL7, RTNLB13, RTNLB3, RUG2, RUL1, RUP1, RUP2,
RWA1, RXF26, SAC8, SAC9, SAG21, SAG29, SAH7, SAM-2, SAUR24, SAY1, SBE2.1, SBH2, SBP3, SBT4.12, SCAMP3, SCAR4, SCL14, SCL30A, SCL5, SCN1, SCPL11, SCPL12, scpl20, scpl29, SCRL13,
SCRL14, SCRL15, SCRL20, SDE3, SDG25, SDG4, SDH2-3, SDH8, SDP6, SDR4, SEC61 BETA, SEP3, SEP4, SERAT1;1, SERAT2;1, SEX1, SGP2, SGR5, SGS3, SHB1, SHH1, SHOT1, SIP1, SK 11, SK13,
SK20, SK32, SK9, SKB1, sks12, sks14, SLK1, SLK2, SLK3, SLOMO, SLP3, SLY2, SMG7, SMO1-1, SMO2-1, SNOR111, SNRK2.1, SNRK2.3, SNRK2.5, SNRK2.7, SNZ, SOUL-1, SP1L3, SPA4, SPDS2,
SPHK1, SPL, SPL1, SPL7, SPS2, SPT16, SQD2, SQE2, SRF3, SRF6, SRF7, SRG1, SSE1, ST4A, ST4C, STI, STK, STO, STOP1, STS, STY17, SUB, SUC5, SUC8, SULTR3;5,
SULTR4;2, SUMM2, SUS4, SUVH7, SUVR2, SVL1, SWEET2, SWEET4, SYN3, SYP43, SYP51, TAAC, TADA, TAFII21, TAT3, TBL13, TBL14, TBL19, TBL2, TBL25, TBL27, TBL28, TBL3, TBL33, TBL38,
TBL5, TBP2, TCP10, TCP15, TCP20, TCP9, TDT, TED3, TET4, TET9, TGA10, TGA9, THA2, THO1, TI2, Tic62, TIFY8, TIM44-2, TIP4;1, TIR1, TK1b, TLL1, TLP1, TLP18.3, TMT2,
TO1, TOC34, TOC64-III, TOC75-IV, TOM20-2, TOM22-V, TOPP9, TPD1, TPL, TPR1, TPS10, TPS14, TPS8, TRFL3, TRFL5, TRFL9, TRM11, TRM20, TRM21, TRM23, TRM26, TRM28, TRM33, TRM82, TRN1,
TT1, TTG2, TUA5, TUB1, TUB2, Tudor2, U2.5, U6-1, U60.1F, UBC10, UBC22, UBC23, UBC25, UBC29, UBC37, UBP19, UBP22, UBP3, UCP2, UGT71C1, UGT71D1, UGT74B1, UGT74F2, UGT75B1, UGT84B2,
UGT85A4, ULT2, UMAMIT15, UMAMIT17, UMAMIT30, UMAMIT33, UMAMIT4, UMAMIT40, UMAMIT46, UMAMIT47, UNE15, UNE16, UNE17, URH1, UTr7, UXS3, VAB3, VAG2, VAL3, VAMP721, VAMP725, VAMP726, VDAC5, VEP1, VHA-A,
VHA-A2, VHA-A3, VIIIA, VIK, VIP5, VLN3, VPS24.1, VPS24.2, VPS41, VSP1, VSR4, VTC5, VTE5, WAG1, WAKL5, WAVH1, WES1, WIP4, WLIM2a, WNK7, WOX5, WPP3, WRKY10, WRKY23, WRKY39,
WRKY45, WRKY46, WRKY61, WRKY65, XCP2, XCT, XDH2, XIB, XIC, XID, XPB2, XRCC4, XSP1, XTH2, XTH3, XTH7, Y14, YAB5, YSL3, YUC5, YUC7, YY1, ZAR1, ZAT, ZCF61,
ZEU1, ZF3, ZFP1, ZFP6, ZIP1, ZIP11, ZPR2, ZWI, ZYP1a, ZYP1b

Regulon: HB-7 binding targets
Family: Homeobox
GEO sample: GSM1925366
